# Respiration Disorders

Organism: Homo sapiens
Source: Comparative Toxicogenomics Database

Marker or mechanism genes (4):
- GNAS (GNAS complex locus): PMID 9506701
- PDYN (prodynorphin): PMID 6131355
- SCGB1A1 (secretoglobin family 1A member 1): PMID 18288317
- TRPM4 (transient receptor potential cation channel subfamily M member 4): PMID 30789900

Identifier: MESH:D012120
